Organism: Saccharomyces cerevisiae S288C
Source: Alliance of Genome Resources disease annotations
Evidence codes: IEA electronic annotation

Associated genes (1):
- CIN1 (Cin1p): implicated via orthology, IEA based on TBCD (Hsa), Tbcd (Dme)

Disease: early onset progressive encephalopathy with brain atrophy and thin corpus callosum
An autosomal recessive intellectual developmental disorder characterized by onset at birth or in infancy of developmental delay, intellectual disability, seizures, secondary hypomyelination, cerebral atrophy, and thin corpus callosum that has material basis in homozygous or compound heterozygous mutation in the TBCD gene on chromosome 17q25.
Identifier: DOID:0070423
Synonyms: EARLY-ONSET PROGRESSIVE DIFFUSE BRAIN ATROPHY-MICROCEPHALY-MUSCLE WEAKNESS-OPTIC ATROPHY SYNDROME; PEBAT; TBCD-related condition; TBCD-RELATED DISORDERS
Parent terms: is a autosomal recessive intellectual developmental disorder; is a Atrophy; is a Nervous System Malformations
